NAD+ metabolic process
Nakaseomyces glabratus CBS 138, Gene Ontology annotations

The chemical reactions and pathways involving nicotinamide adenine dinucleotide (NAD+), a coenzyme that interconverts with its reduced form, NADH, in many redox and catabolic reactions.

Identifier: GO:0019674
Synonyms: NAD (oxidized) metabolic process; NAD (oxidized) metabolism; NAD metabolic process; NAD metabolism; nicotinamide adenine dinucleotide metabolic process; nicotinamide adenine dinucleotide metabolism
Parent terms: is a purine nucleotide metabolic process; is a nicotinamide nucleotide metabolic process
Child terms with annotated genes: NAD+ biosynthetic process (2)
Aspect: biological process
Evidence codes: IEA electronic annotation

Genes annotated directly (3):
- CAGL0G02893g: acts upstream of or within, IEA
- CAGL0I01386g: acts upstream of or within, IEA
- CAGL0L01265g: acts upstream of or within, IEA

Further genes annotated to more specific terms (2):
- CAGL0L02805g
- CAGL0B00638g
